GO term: bis(5'-nucleosyl)-tetraphosphatase activity
Species: Caenorhabditis elegans
Database: Gene Ontology annotations
Description: Catalysis of the hydrolysis of P(1),P(4)-bis(5'-nucleosyl)tetraphosphate into two nucleotides.
Identifier: GO:0008796
Parent terms: is a pyrophosphatase activity
Child terms with annotated genes: bis(5'-nucleosyl)-tetraphosphatase (asymmetrical) activity (1)
Aspect: molecular function
Evidence codes: IEA electronic annotation

Genes annotated directly (1):
- ndx-4 (Bis(5'-nucleosyl)-tetraphosphatase): enables, IEA
